positive regulation of cellular senescence
Homo sapiens, Harmonizome dataset GO Biological Process Annotations 2023

Any process that activates or increases the frequency, rate or extent of cellular senescence. (Gene Ontology, GO_2000774)

Link: http://amigo.geneontology.org/amigo/term/GO_2000774
Set type: biological process
Association: gene-biological process associations from curated gene annotations
Measurement: association by literature curation

Genes (11):
- MORC3 (MORC family CW-type zinc finger 3)
- TP53 (tumor protein p53)
- EEF1E1 (eukaryotic translation elongation factor 1 epsilon 1)
- SIRT1 (sirtuin 1)
- B2M (beta-2-microglobulin)
- ABI3 (ABI family member 3)
- KIR2DL4 (killer cell immunoglobulin like receptor, two Ig domains and long cytoplasmic tail 4)
- CGAS (cyclic GMP-AMP synthase)
- HLA-G (major histocompatibility complex, class I, G)
- YPEL3 (yippee like 3)
- ARG2 (arginase 2)
